# formation of quadruple SL/U4/U5/U6 snRNP

Organism: Canis lupus familiaris
Source: Gene Ontology annotations
Aspect: biological process
Evidence codes: IEA electronic annotation

Formation of a quadruple snRNP complex composed of the spliced leader (SL) RNA along with the U4/U6-U5 tri-snRNP complex. Interactions that may facilitate this include a duplex between the SL and U6 RNAs and interactions between the U5 RNA and the exon sequence at the 5' splice site within the SL RNA.

Genes annotated directly: involved in, IEA (75):
- LOC119866009 (U4 spliceosomal RNA)
- Canis lupus familiaris (dog) U4 spliceosomal RNA (ENSCAFG00030017028.1, ENSCAFG00845001016.1)
- LOC119869947 (U4 spliceosomal RNA)
- Canis lupus familiaris (dog) U4 spliceosomal RNA (ENSCAFG00030023841.1, ENSCAFG00845020220.1)
- Canis lupus familiaris (dog) U4 spliceosomal RNA (ENSCAFG00845018348.1)
- Canis lupus familiaris (dog) U4 spliceosomal RNA (ENSCAFG00030024910.1, ENSCAFG00040002305.1, ENSCAFG00845028032.1)
- LOC119871735 (U4 spliceosomal RNA)
- LOC119873522 (U4 spliceosomal RNA)
- LOC119866471 (U4 spliceosomal RNA)
- LOC119864807 (U4 spliceosomal RNA)
- LOC119868695 (U4 spliceosomal RNA)
- LOC119870591 (U4 spliceosomal RNA)
- LOC119867677 (U4 spliceosomal RNA)
- LOC119866784 (U4 spliceosomal RNA)
- LOC119871734 (U4 spliceosomal RNA)
- LOC119864841 (U6 spliceosomal RNA)
- Canis lupus familiaris (dog) U4 spliceosomal RNA (ENSCAFG00845013338.1)
- LOC119867675 (U4 spliceosomal RNA)
- LOC119868680 (U4 spliceosomal RNA)
- LOC119867754 (U4 spliceosomal RNA)
- LOC119871695 (U6 spliceosomal RNA)
- LOC119867666 (U4 spliceosomal RNA)
- Canis lupus familiaris (dog) U4 spliceosomal RNA (ENSCAFG00845028186.1)
- LOC119866954 (U4 spliceosomal RNA)
- LOC119872083 (U4 spliceosomal RNA)
- Canis lupus familiaris (dog) U4 spliceosomal RNA (ENSCAFG00040024354.1, ENSCAFG00845030732.1)
- Canis lupus familiaris (dog) U4 spliceosomal RNA (ENSCAFG00040024160.1, ENSCAFG00845020794.1)
- Canis lupus familiaris (dog) U4 spliceosomal RNA (ENSCAFG00030010470.1, ENSCAFG00040020387.1, ENSCAFG00845015596.1)
- Canis lupus familiaris (dog) U4 spliceosomal RNA (ENSCAFG00030015098.1, ENSCAFG00030015110.1, ENSCAFG00040009057.1, ENSCAFG00845006766.1)
- LOC119881738 (U6 spliceosomal RNA)
- LOC119874365 (U4 spliceosomal RNA)
- Canis lupus familiaris (dog) U4 spliceosomal RNA (ENSCAFG00845010241.1)
- LOC119864049 (U4 spliceosomal RNA)
- Canis lupus familiaris (dog) U4 spliceosomal RNA (ENSCAFG00030015545.1, ENSCAFG00845021102.1)
- LOC119864074 (U6 spliceosomal RNA)
- LOC119869640 (U4 spliceosomal RNA)
- LOC119871727 (U4 spliceosomal RNA)
- LOC119873150 (U4 spliceosomal RNA)
- LOC119866782 (U4 spliceosomal RNA)
- LOC119870588 (U4 spliceosomal RNA)
- LOC119869661 (U6 spliceosomal RNA)
- LOC119869450 (U4 spliceosomal RNA)
- LOC119868623 (U6 spliceosomal RNA)
- LOC119866955 (U4 spliceosomal RNA)
- LOC119872439 (U4 spliceosomal RNA)
- Canis lupus familiaris (dog) U4 spliceosomal RNA (ENSCAFG00030010736.1, ENSCAFG00845020531.1)
- LOC119868697 (U4 spliceosomal RNA)
- LOC119865476 (U4 spliceosomal RNA)
- LOC119873806 (U4 spliceosomal RNA)
- LOC119873454 (U6 spliceosomal RNA)
- LOC119868684 (U4 spliceosomal RNA)
- LOC119869948 (U4 spliceosomal RNA)
- LOC119872759 (U4 spliceosomal RNA)
- LOC119872045 (U6 spliceosomal RNA)
- LOC119865492 (U4 spliceosomal RNA)
- LOC119865472 (U4 spliceosomal RNA)
- LOC119873529 (U4 spliceosomal RNA)
- LOC119868696 (U4 spliceosomal RNA)
- LOC119869445 (U4 spliceosomal RNA)
- Canis lupus familiaris (dog) U4 spliceosomal RNA (ENSCAFG00040006428.1, ENSCAFG00845001091.1)
- LOC119869449 (U4 spliceosomal RNA)
- LOC119872764 (U4 spliceosomal RNA)
- LOC119874103 (U4 spliceosomal RNA)
- LOC119868701 (U4 spliceosomal RNA)
- LOC119866469 (U4 spliceosomal RNA)
- LOC119867241 (U4 spliceosomal RNA)
- LOC119873535 (U4 spliceosomal RNA)
- LOC119869642 (U4 spliceosomal RNA)
- LOC119869641 (U4 spliceosomal RNA)
- LOC119865469 (U4 spliceosomal RNA)
- LOC119865261 (U4 spliceosomal RNA)
- LOC119866952 (U4 spliceosomal RNA)
- LOC119867240 (U4 spliceosomal RNA)
- Canis lupus familiaris (dog) U4 spliceosomal RNA (ENSCAFG00040007190.1, ENSCAFG00845010912.1)
- LOC119871384 (U4 spliceosomal RNA)

Complexes and other annotated entities (46):
- familiaris (dog) lncRNA (ENSCAFG00000056650.1): involved in, IEA
- familiaris (dog) lncRNA (ENSCAFG00845009307.1): involved in, IEA
- familiaris (dog) lncRNA (ENSCAFG00000057039.1): involved in, IEA
- familiaris (dog) U4 spliceosomal RNA (ENSCAFG00040013158.1): involved in, IEA
- familiaris (dog) U4 spliceosomal RNA (ENSCAFG00030004823.1): involved in, IEA
- familiaris (dog) U4 spliceosomal RNA (ENSCAFG00030015613.1): involved in, IEA
- familiaris (dog) lncRNA (ENSCAFG00845016355.1): involved in, IEA
- familiaris (dog) U4 spliceosomal RNA (ENSCAFG00040006409.1): involved in, IEA
- familiaris (dog) lncRNA (ENSCAFG00000054202.1): involved in, IEA
- familiaris (dog) lncRNA (ENSCAFG00845019871.1): involved in, IEA
- familiaris (dog) U4 spliceosomal RNA (ENSCAFG00030025447.1): involved in, IEA
- familiaris (dog) lncRNA (ENSCAFG00000050918.1): involved in, IEA
- familiaris (dog) lncRNA (ENSCAFG00000056453.1): involved in, IEA
- familiaris (dog) lncRNA (ENSCAFG00000057430.1, ENSCAFG00845008787.1): involved in, IEA
- familiaris (dog) lncRNA (ENSCAFG00000050852.1): involved in, IEA
- familiaris (dog) lncRNA (ENSCAFG00845028660.1): involved in, IEA
- familiaris (dog) U4 spliceosomal RNA (ENSCAFG00030015238.1): involved in, IEA
- familiaris (dog) U4 spliceosomal RNA (ENSCAFG00030002608.1): involved in, IEA
- familiaris (dog) lncRNA (ENSCAFG00845023397.1): involved in, IEA
- familiaris (dog) lncRNA (ENSCAFG00845006198.1): involved in, IEA
- familiaris (dog) lncRNA (ENSCAFG00000045267.2): involved in, IEA
- familiaris (dog) lncRNA (ENSCAFG00845016373.1): involved in, IEA
- familiaris (dog) lncRNA (ENSCAFG00000053840.1): involved in, IEA
- familiaris (dog) U4 spliceosomal RNA (ENSCAFG00030013838.1): involved in, IEA
- familiaris (dog) U4 spliceosomal RNA (ENSCAFG00040016593.1): involved in, IEA
- familiaris (dog) lncRNA (ENSCAFG00845013187.1): involved in, IEA
- familiaris (dog) U4 spliceosomal RNA (ENSCAFG00040012167.1): involved in, IEA
- familiaris (dog) U4 spliceosomal RNA (ENSCAFG00030007373.1): involved in, IEA
- familiaris (dog) lncRNA (ENSCAFG00000052304.1, ENSCAFG00845017390.1): involved in, IEA
- familiaris (dog) U4 spliceosomal RNA (ENSCAFG00030024870.1): involved in, IEA
- familiaris (dog) U4 spliceosomal RNA (ENSCAFG00030024447.1, ENSCAFG00040017635.1): involved in, IEA
- familiaris (dog) lncRNA (ENSCAFG00000037884.3): involved in, IEA
- familiaris (dog) lncRNA (ENSCAFG00845013782.1): involved in, IEA
- familiaris (dog) U4 spliceosomal RNA (ENSCAFG00030021093.1): involved in, IEA
- familiaris (dog) U4 spliceosomal RNA (ENSCAFG00030024819.1): involved in, IEA
- familiaris (dog) lncRNA (ENSCAFG00000055290.1): involved in, IEA
- familiaris (dog) lncRNA (ENSCAFG00845013786.1): involved in, IEA
- familiaris (dog) lncRNA (ENSCAFG00000051070.1): involved in, IEA
- familiaris (dog) U4 spliceosomal RNA (ENSCAFG00040017106.1): involved in, IEA
- familiaris (dog) lncRNA (ENSCAFG00845022669.1): involved in, IEA
- familiaris (dog) U4 spliceosomal RNA (ENSCAFG00030008306.1): involved in, IEA
- familiaris (dog) U4 spliceosomal RNA (ENSCAFG00030016225.1): involved in, IEA
- familiaris (dog) U4 spliceosomal RNA (ENSCAFG00030022531.1): involved in, IEA
- familiaris (dog) U4 spliceosomal RNA (ENSCAFG00040003596.1): involved in, IEA
- familiaris (dog) U4 spliceosomal RNA (ENSCAFG00040001539.1): involved in, IEA
- familiaris (dog) U4 spliceosomal RNA (ENSCAFG00030012829.1): involved in, IEA

Identifier: GO:0000353
Parent terms: is a protein-RNA complex assembly; part of mRNA trans splicing, SL addition
